Gene list: MP:0001121 uterus hypoplasia
Species: Mus musculus
Database: Enrichr library MGI Mammalian Phenotype 2017
Set type: genes associated with a phenotype

Genes (12):
Cenpb, Cga, Cyp19a1, Esr1, Fancc, Gnrhr, Kiss1r, Lbr, Lhb, Lmx1a, Pax8, Sgpl1
